Organism: Rattus norvegicus
Source: miEAA, miRBase Seed family mature

microRNAs (1):
- rno-miR-1297

microRNA set: UUCAUGU
